# cellular response to reactive oxygen species

Organism: Xenopus tropicalis
Source: Gene Ontology annotations
Aspect: biological process
Evidence codes: ISS sequence or structural similarity

Any process that results in a change in state or activity of a cell (in terms of movement, secretion, enzyme production, gene expression, etc.) as a result of a reactive oxygen species stimulus. Reactive oxygen species include singlet oxygen, superoxide, and oxygen free radicals.

Genes annotated directly (1):
- romo1 (reactive oxygen species modulator 1): acts upstream of or within, ISS

Further genes annotated to more specific terms (7):
sod1, oser1, adprs, prdx2, prdx1, sod3, ccs

Identifier: GO:0034614
Synonyms: cellular response to active oxygen species; cellular response to AOS; cellular response to reactive oxidative species; cellular response to reactive oxygen intermediate; cellular response to ROI; cellular response to ROS
Parent terms: is a response to reactive oxygen species; is a cellular response to oxidative stress; is a cellular response to oxygen-containing compound
Child terms with annotated genes: cellular response to hydrogen peroxide (1); cellular response to oxygen radical (6)
